Organism: Homo sapiens
Source: Biocyc, Enrichment Map gene sets

Genes (10):
- NME6 (NME/NM23 nucleoside diphosphate kinase 6)
- NME5 (NME/NM23 family member 5)
- NME1 (NME/NM23 nucleoside diphosphate kinase 1)
- RRM1 (ribonucleotide reductase catalytic subunit M1)
- NME7 (NME/NM23 family member 7)
- NME4 (NME/NM23 nucleoside diphosphate kinase 4)
- RRM2B (ribonucleotide reductase regulatory TP53 inducible subunit M2B)
- RRM2 (ribonucleotide reductase regulatory subunit M2)
- NME2 (NME/NM23 nucleoside diphosphate kinase 2)
- NME3 (NME/NM23 nucleoside diphosphate kinase 3)

Pathway: adenosine deoxyribonucleotides de novo biosynthesis
Identifier: PWY-7227
